# LINC02184

Organism: Homo sapiens
Source: Enrichr library lncHUB lncRNA Co-Expression
Set type: genes whose expression correlates most with the named gene across public RNA-seq samples
Resource: https://amp.pharm.mssm.edu/lnchub/

Genes (100):
MAGEA12 GAGE12E TP53TG3D GAGE13 BEND2 WDR46 MAGEB10 CT47A7 GAGE10 PCID2 MAGEB18 FAM133A ZNF595 AEN CSAG3 GAGE12B MAGEA3 PAGE5 TFDP1 GABRR3 MAGEA1 FMN1 CABYR CHD1L TEX13A
TTLL4 MAGEB16 TEX13C CUL4A TNP1 CES1 DNAJC5G NAA11 TGIF2LY MAGEB2 VCX PAGE2B TUBA3C POLR3D CT47A3 TP53TG3E XAGE1A GTSF1 CT55 WDCP XAGE1B PPP4R3C AKR1C4 CTAG1B HMCN1
ADSL TP53TG3C GAGE12H CTAG2 PAGE1 CTAG1A TP53TG3F MAGEA2B CT47A1 ADAD1 GAGE12J MAGEA6 CSAG1 CT47A6 TP53TG3B GAGE2E MAGEB6B ARHGEF11 SSX1 GAGE12G SMIM9 OR8A1 GAGE1 CCR3 ZNF716
TP53TG3 GAGE12C MAGEA10 GAGE12F SLC9D1 MS4A13 PRAME MAGEA2 CT47B1 CSAG2 OR8G5 TYR GAGE2A DCAF4L2 AP1S2 VARS1 MAGEC2 MAGEC1 DCAF8L2 GAGE12D TGIF2LX MAGEB1 TPTE CT47A10 HS3ST4
